Set: Polymorphous low-grade adenocarcinoma
Species: Homo sapiens
Database: Enrichr library Rare Diseases AutoRIF Gene Lists
Set type: genes associated with a disease
Resource: https://amp.pharm.mssm.edu/geneshot/

Genes (80):
LAT, KLK13, PLAG1, GP5, MYB, ARID1A, RET, NES, OMP, BAX, MAML2, GMNN, BCL2, PTEN, GP6, PRKD2, KIT, PIK3CA, CD1A, MMP1, CAD, MCC, NFIB, ATF1, MARCO,
GFAP, CBLIF, HRAS, ICAM1, TP63, SOX10, CDX2, HK3, PRKD3, KRT7, HEBP1, MKI67, DNMT1, CXCR4, KRT5, WT1, PIP, MIB1, ANO1, LGALS3, MMP2, ERBB2, CD44, EGFR, DNMT3A,
MCM2, KRT20, LGALS1, EWSR1, PTS, ACCS, NFE2L2, BMP2, DDX3X, NODAL, PCNA, CKAP4, PRKD1, PRX, CRTC1, KLK8, APOD, NTRK3, NCOA4, TP53, ACTA2, ETV6, PTGS2, BPIFA1, EPCAM,
CEACAM5, STAT3, CD34, PLAGL1, POLE
